regulation of cytoskeleton organization (GO:0051493)
Caenorhabditis elegans, WormEnrichr library GO Biological Process 2018

Set type: genes annotated to a Gene Ontology biological process

Genes (19):
pat-4, pat-3, chw-1, rga-8, mab-20, rho-1, let-413, toca-1, unc-15, efa-6, jac-1, unc-96, rict-1, hmp-1, crp-1, sup-12, cdc-42, mlst-8, toca-2
